Set: cullin-RING ubiquitin ligase complex (GO:0031461)
Species: Caenorhabditis elegans
Database: WormEnrichr library Coexpression Predicted GO Cellular Component 2018
Set type: genes predicted for the term from their co-expression with genes already linked to it

Genes (22):
mcm-4, lin-53, rpa-1, cec-3, dscc-1, fzy-1, tba-1, tftc-3, ify-1, sdc-1, dsh-2, pcn-1, nop-1, mcm-3, efl-1, lin-35, zen-4, cdk-1, plk-1, fbxl-2, isw-1, div-1
